heme biosynthetic process (GO:0006783)
Caenorhabditis elegans, WormEnrichr library GO Biological Process AutoRIF Predicted zscore

Set type: genes predicted for the term from their co-expression with genes already linked to it

Genes (200):
T12A7.2, klp-4, jnk-1, qui-1, H10E21.5, VM106R.1, aex-3, drn-1, ncx-2, rab-3, trp-1, flp-11, tmc-1, klu-1, gcy-28, npr-2, mgl-3, clh-2, scd-2, nrsn-1, pde-4, flp-6, mgl-2, dlk-1, unc-2,
nep-11, glc-3, tom-1, T28D6.5, frm-8, inx-1, nrx-1, arcp-1, fbxl-4, F20D6.8, sphr-1, nssp-70, unc-104, flp-17, seb-3, ace-2, pdf-2, flp-19, gpa-2, klu-2, ncx-4, F28E10.1, pitp-1, pghm-1, unc-1,
sipa-1, ilcr-1, unc-103, unc-36, frpr-9, nep-26, mef-2, unc-7, trp-2, F10E7.9, snt-1, aat-5, tyra-3, daf-7, madd-4, tax-6, dyc-1, pde-1, marc-5, nlp-13, DH11.5, cpna-5, tbc-16, exp-2, sem-4,
F07H5.4, mec-1, cest-19, dmsr-1, dgk-1, pdfr-1, shk-1, dgk-5, kvs-3, pll-1, plc-1, mpz-1, nssp-60, eat-4, K05F1.6, egl-8, dop-5, dmsr-8, mec-18, ZC581.9, unc-49, flp-14, flp-9, sbt-1, rskn-2,
gar-3, Y15E3A.4, tni-4, K02F2.5, nac-3, unc-10, shl-1, avr-14, gbb-1, snt-4, H01G02.3, kin-2, kcc-2, F32B5.7, ceh-18, ckr-2, unc-80, che-12, flp-18, nep-21, nlp-1, gpa-3, F54G2.1, tpa-1, nlp-14,
kin-1, rga-6, nhr-1, hif-1, unc-9, Y9C2UA.1, dop-2, camt-1, ncs-2, C26D10.6, glr-5, hlh-11, nlp-80, aexr-3, unc-43, unc-77, lgc-50, lim-9, T07F12.4, gbb-2, atln-2, egl-19, cal-4, unc-14, slo-2,
unc-79, mfsd-6, kcnl-1, pdf-1, flp-13, T13H5.1, jph-1, C06E7.2, tag-180, fbxl-1, cdka-1, ptl-1, unc-18, xbx-5, cab-1, rgs-6, trk-1, dop-3, gar-1, F21D12.3, ckk-1, spv-1, F46G10.2, pef-1, lgc-39,
glb-24, flp-8, rpy-1, prdh-1, gpcp-1, kin-29, gar-2, lec-3, abts-3, gpa-7, clik-2, flp-3, cca-1, cha-1, unc-13, tmem-132, nfki-1, nlp-3, rbf-1, clip-1, nca-2, ida-1, egl-21, lev-10, saeg-1
